Disease: non-syndromic X-linked intellectual disability 93
Species: Homo sapiens
Database: Rat Genome Database disease ontology annotations
Description: A non-syndromic X-linked intellectual disability characterized by mild to moderate intellectual disability and macrocephaly that has material basis in hemizygous mutation in the BRWD3 gene on chromosome Xq21.1.
Identifier: DOID:0112045
Synonyms: BRWD3-related condition; BRWD3-related disorder; INTELLECTUAL DISABILITY, X-LINKED 93; MRX93; XLID93; X-linked intellectual developmental disorder 93
Parent terms: is a non-syndromic X-linked intellectual disability; is a X-linked recessive disease; is a Macrocephaly
Evidence codes: EXP inferred from experiment; IAGP association of genotype and phenotype

Genes annotated directly (1):
- BRWD3 (bromodomain and WD repeat domain containing 3): EXP from CTD; IAGP from ClinVar; IAGP from OMIM; 5 more
